# WBP1L

Organism: Homo sapiens
Source: miEAA, miRTarBase mature

microRNAs (17):
hsa-miR-155-5p hsa-miR-19b-3p hsa-miR-2110 hsa-miR-3153 hsa-miR-320a-3p hsa-miR-335-5p hsa-miR-4271 hsa-miR-4667-5p hsa-miR-4700-5p hsa-miR-4725-3p hsa-miR-582-3p hsa-miR-615-3p hsa-miR-6733-5p hsa-miR-6739-5p hsa-miR-6780b-5p hsa-miR-760 hsa-miR-8089
